Organism: Homo sapiens
Source: CellMarker 2.0
Tissue: Embryonic Kidney
Condition: normal

Marker genes (3):
- NANOG (Nanog homeobox): experiment (PMID 35361256)
- POU5F1 (POU class 5 homeobox 1): experiment (PMID 35361256)
- KLF4 (KLF transcription factor 4): experiment (PMID 35361256)

Cell type: Human-induced pluripotent stem cell (iPSC), Embryonic Kidney
Papers: Prime-seq, efficient and powerful bulk RNA sequencing. Genome biology 2022 (PMID 35361256)
